hypertension, gestational
Homo sapiens, Harmonizome dataset GAD Gene-Disease Associations

disease cluster belonging to disease group cardiovascular (Genetic Association Database)

Set type: disease
Association: gene-disease associations curated from genetic association studies
Measurement: genetic association by data aggregation from genome-wide association and other genetic association studies

Genes (11):
ACE, GSTP1, AGT, LPL, AGTR1, EPHX1, MTHFR, F5, SERPINE1, ADRB3, TNF
